# Pulmonary Hypertension, Primary, 1

Organism: Homo sapiens
Source: DisGeNET, all sources
Class: Disease or Syndrome

Score 0.3 or more (7):
- BMPR2 (bone morphogenetic protein receptor type 2)
- KCNK3 (potassium two pore domain channel subfamily K member 3)
- CAV1 (caveolin 1)
- HDAC1 (histone deacetylase 1)
- SMAD9 (SMAD family member 9)
- HDAC4 (histone deacetylase 4)
- HDAC5 (histone deacetylase 5)

Score 0.1 to 0.3 (2):
- ACVRL1 (activin A receptor like type 1)
- ENG (endoglin)

UMLS: C4552070
